# decreased epididymis weight

Organism: Rattus norvegicus
Source: Rat Genome Database, Mammalian Phenotype annotations

reduction in the average weight of the elongated structure connected to the posterior surface of the testis that transports, stores, and matures spermatozoa between testis and vas deferens

Genes whose perturbation gives this phenotype (1):
- Wwox (WW domain-containing oxidoreductase): PMID:18676360

Identifier: MP:0004929
Synonyms: reduced epididymis weight
Parent terms: is a abnormal epididymis weight; is a small epididymis
